Phenotype: Reduced circulating creatine concentration
Species: Homo sapiens
Database: Human Phenotype Ontology gene annotations
Description: An reduction below the normal range of creatine in the blood circulation.
Identifier: HP:0034292
Parent terms: is a Abnormal circulating creatine concentration

Genes with this phenotype in their diseases (1):
- GATM (glycine amidinotransferase): L-Arginine:glycine amidinotransferase deficiency (ORPHA:35704, frequent)
